Organism: Homo sapiens
Source: GeneSigDB
Tissue: Leukemia
Study organism: Human
Platform: Custom cDNA Array
Source paper: PMID 19567819, SuppTable11

Genes (259):
MAP3K4, DPP4, ACTN1, FAM171A1, NMU, MATK, VIT, MYO3B, DGKZ, NSDHL, PLEKHH1, SRPX, MSTN, KBTBD4, LGALS1, ARHGEF6, MAGEA8, CYTH1, SERPINE1, RBBP6, PPM1H, EIF3E, PAGE1, PXN, CNTN5,
ADD2, CD53, MGST2, RAB13, PRSS3, ESAM, MIPEP, PSMB6, FN1, CDH3, RNF43, GPX8, HMGA2, CD3D, DNMT3A, DBNDD2, AFP, LYST, NRGN, FYN, CAMK2N1, KMT2A, HLA-B, ST3GAL5, ARHGAP9,
BNIP3L, UBXN4, TENT5A, RELN, ZNF875, MRPL15, INPP1, KRT7, RAB3IL1, ZNF256, API5, ZNF302, KRTAP4-1, RDH10, TSPAN31, CLIP2, RACK1, DCTD, PIM1, DPH2, ACTA2, ALB, MFGE8, MBOAT2, AP4S1,
APOC1, P4HA1, CNKSR3, GLIPR1L2, RNF113A, NDUFC1, SPARC, DLK1, EPCAM, RAB20, PITX1, ST6GAL1, PKDCC, NDN, MEST, ARAP3, GJA1, PCBP1, GNPDA2, SIAE, ERI3, ELF4, ACLY, CFAP45, PRSS2,
TFPI, RAB6A, NTS, FAM89A, ITGB5, NCOA2, VCX2, AXL, AMBP, DDX53, EREG, CTSL, CFD, RAN, ARRDC3, WARS2, DUSP21, XK, TSPO, HNRNPU, RPS29, RAB1A, ERCC1, THRB, PRKCZ,
ALKBH3, ACTN4, AKR1B1, CDC26, DNAJC1, EIF4A1, HBA1, DCP1A, APBB3, RCAN1, UFM1, PTPRVP, SLC39A4, SPIN3, ECM1, SGCD, ARLN, CALM1, UBE2R2, C4BPB, NT5DC4, TFPI2, RFLNB, BRD7, ENC1,
IL27, ENPP3, STOM, CEBPZ, MUC19, SDC2, IFITM1, FUT1, KCNAB1, SYTL4, TET1, HBG2, WBP2, AADAT, RAB31, VCY, TMEM163, FAM9B, SLC12A7, HPCAL1, PMP22, RGS20, PPP4R1, PRMT9, ZBED10P,
RNASET2, HEY1, PFN2, PDE4DIP, ENTPD3, CCDC136, TTR, SOCS1, AFF1, BRD4, CHMP3, UBB, EDC4, CALB1, LINGO1, KLHL22, SLC35A4, NOAZFP, ECI2, CD74, PIM2, HBD, S100A13, TARBP1, GPHN,
MDN1, ABCE1, UCA1, CA8, TNFRSF8, EIF5, GLRX2, TSPAN6, FHL2, BMX, CALB2, KRT19, PIWIL4, NNMT, NCOA5, PPP2R3B, YWHAZ, FDXR, IL13RA2, CHUK, ZNF138, AGBL5, TNXB, CTNND2, PKP3,
EBP, PCDH10, NDRG1, GAD1, PCMT1, RNF175, POLR2L, RAB23, CRISPLD1, PASD1, CD44, DNALI1, DPCD, PIK3CD, MED21, KIF1A, APBB1IP, LRRC73, COL4A2, AVPR2, MCAM, KCTD20, NOSTRIN, CTDSPL, DBN1,
DLEC1, PTGS1, ZNF280A, MAGED1, ARHGEF19, GAGE12G, S100A16, UBC, KCTD8

Signature: Leukemia_Gross09_279genes
Supplemental Table S1. Comparison of Gene Expression Profiles in Parental  IM-R  and PD-R K562 Cells; 281 genes  corresponding to 1% of the total set of genes present on the biochip  were differentially expressed between parental and IM-R or PD-R Table had been unavailable until author emailed it
